Organism: Mus musculus
Source: Alliance of Genome Resources curated wild-type expression
Aspect: anatomical structure

Genes expressed here (3):
- Lyve1 (lymphatic vessel endothelial hyaluronan receptor 1): (TS21, immunohistochemistry) PMID:25382630; (TS22, immunohistochemistry) PMID:25382630
- Notch1 (notch 1): (TS21, immunohistochemistry) PMID:25382630; (TS22, immunohistochemistry) PMID:25382630
- Pecam1 (platelet/endothelial cell adhesion molecule 1): (TS22, immunohistochemistry) PMID:25382630; (TS21, immunohistochemistry) PMID:25382630

Structure: palatine vasculature
Identifier: EMAPA:36316
Parent terms: part of palatal shelf
